Disease: Biparietal narrowing
Species: Homo sapiens
Database: DisGeNET, all sources
UMLS: C1854418
Class: Finding

Score 0.1 to 0.3 (60):
ARL3, KIF1A, BRAF, DHCR7, GATA4, HNRNPU, HRAS, KRAS, LIG4, MEIS2, NPHP1, NRAS, PDE6D, MAP2K1, MAP2K2, PTEN, SC5D, SLC16A2, XRCC4, CUL4B, OFD1, ZNHIT3, CEP104, KIAA0586, KIAA0753,
CD96, PIBF1, PLK4, ZNF423, KATNIP, RPGRIP1L, TCTN3, B9D1, TUBGCP4, ANKRD11, TMEM216, TMEM138, AHI1, MKS1, KLHL7, INPP5E, MCOLN1, CC2D2A, TMEM237, CPLANE1, TMEM231, TCTN1, CSPP1, TCTN2, CEP290,
ARMC9, TUBGCP6, TMEM67, CEP41, CEP120, ASXL1, ARL13B, HYLS1, FAM149B1, KIF7
